conversion of methionyl-tRNA to N-formyl-methionyl-tRNA
Arabidopsis thaliana, Gene Ontology annotations

The modification process that results in the conversion of methionine charged on a tRNA(fMet) to N-formyl-methionine-tRNA(fMet).

Identifier: GO:0071951
Parent terms: is a charged-tRNA amino acid modification
Aspect: biological process
Evidence codes: IBA biological aspect of ancestor; IEA electronic annotation

Genes annotated directly (1):
- pde194 (formyltransferase): involved in, IEA; IBA
